microRNA set: CLPX
Species: Homo sapiens
Database: miEAA, miRTarBase mature

microRNAs (31):
hsa-miR-4453, hsa-miR-6727-3p, hsa-miR-4269, hsa-miR-6778-3p, hsa-miR-4747-5p, hsa-miR-1976, hsa-miR-4722-3p, hsa-miR-6504-3p, hsa-miR-7151-3p, hsa-miR-4438, hsa-miR-617, hsa-miR-204-3p, hsa-miR-6715b-5p, hsa-miR-6747-3p, hsa-miR-6804-3p, hsa-miR-5089-5p, hsa-miR-6783-3p, hsa-let-7b-5p, hsa-miR-6852-5p, hsa-miR-4740-3p, hsa-miR-4646-5p, hsa-miR-6742-3p, hsa-miR-939-3p, hsa-miR-1343-3p, hsa-miR-4538,
hsa-miR-4793-3p, hsa-miR-5196-5p, hsa-miR-619-5p, hsa-miR-4325, hsa-miR-4511, hsa-miR-6506-5p
